Organism: Homo sapiens
Source: DGIdb

Targets (7):
- ADRB2 (adrenoceptor beta 2): PharmGKB
- CHRM1 (cholinergic receptor muscarinic 1): inhibitor; GuideToPharmacology, TdgClinicalTrial
- CHRM2 (cholinergic receptor muscarinic 2): inhibitor; GuideToPharmacology, TdgClinicalTrial
- CHRM3 (cholinergic receptor muscarinic 3): inhibitor; GuideToPharmacology, TEND, TTD, TdgClinicalTrial
- CHRM4 (cholinergic receptor muscarinic 4): inhibitor; GuideToPharmacology
- CHRM5 (cholinergic receptor muscarinic 5): inhibitor; GuideToPharmacology
- CYP2D6 (cytochrome P450 family 2 subfamily D member 6 (gene/pseudogene)): PharmGKB

Compound: TIOTROPIUM
